Organism: Homo sapiens
Source: miEAA, GO Annotations indirect mature

microRNAs (346):
hsa-miR-6807-5p, hsa-miR-376c-3p, hsa-miR-4641, hsa-miR-526b-3p, hsa-miR-3136-5p, hsa-miR-193b-3p, hsa-miR-2116-3p, hsa-miR-520h, hsa-miR-377-3p, hsa-miR-130b-3p, hsa-miR-4722-5p, hsa-miR-374b-5p, hsa-miR-1227-3p, hsa-miR-192-5p, hsa-miR-548aw, hsa-miR-384, hsa-miR-4804-3p, hsa-miR-1306-5p, hsa-miR-181a-5p, hsa-miR-543, hsa-miR-423-3p, hsa-miR-6741-3p, hsa-miR-4638-5p, hsa-miR-139-5p, hsa-miR-1827,
hsa-miR-6888-3p, hsa-miR-3133, hsa-miR-190a-3p, hsa-miR-93-5p, hsa-miR-3612, hsa-miR-30e-5p, hsa-miR-302d-3p, hsa-miR-1279, hsa-miR-455-3p, hsa-miR-4537, hsa-miR-6885-5p, hsa-miR-101-5p, hsa-miR-4679, hsa-miR-4768-3p, hsa-miR-5582-3p, hsa-miR-20a-5p, hsa-miR-4497, hsa-miR-183-5p, hsa-miR-558, hsa-miR-548g-5p, hsa-miR-4735-3p, hsa-miR-4720-3p, hsa-miR-548f-5p, hsa-miR-548ah-5p, hsa-miR-769-3p,
hsa-miR-375-3p, hsa-miR-520e-3p, hsa-miR-4252, hsa-miR-216b-5p, hsa-miR-3929, hsa-miR-7160-5p, hsa-miR-1286, hsa-miR-196a-5p, hsa-miR-484, hsa-miR-454-3p, hsa-miR-888-3p, hsa-miR-30c-5p, hsa-miR-6840-3p, hsa-miR-26a-5p, hsa-miR-4791, hsa-miR-4317, hsa-miR-6746-5p, hsa-miR-503-5p, hsa-miR-6855-3p, hsa-miR-664b-3p, hsa-miR-4282, hsa-miR-17-5p, hsa-miR-3941, hsa-miR-520g-3p, hsa-miR-5006-3p,
hsa-miR-6506-5p, hsa-miR-181a-2-3p, hsa-miR-6818-5p, hsa-miR-5590-3p, hsa-miR-873-5p, hsa-miR-6890-3p, hsa-miR-4501, hsa-miR-3613-3p, hsa-miR-548j-3p, hsa-miR-410-3p, hsa-miR-3160-3p, hsa-miR-223-3p, hsa-miR-193a-3p, hsa-miR-383-3p, hsa-miR-4295, hsa-miR-548ae-3p, hsa-miR-218-5p, hsa-miR-8073, hsa-miR-4727-5p, hsa-miR-6083, hsa-miR-3064-3p, hsa-miR-8070, hsa-miR-642a-5p, hsa-miR-944, hsa-miR-636,
hsa-miR-20a-3p, hsa-miR-4731-5p, hsa-miR-106b-5p, hsa-miR-6808-5p, hsa-miR-544a, hsa-miR-6893-5p, hsa-miR-548ah-3p, hsa-miR-665, hsa-miR-18b-5p, hsa-miR-129-5p, hsa-miR-3622a-3p, hsa-miR-1277-5p, hsa-miR-4668-5p, hsa-miR-371a-5p, hsa-miR-520c-3p, hsa-miR-548x-3p, hsa-miR-3685, hsa-miR-6791-3p, hsa-miR-6504-3p, hsa-miR-1236-5p, hsa-miR-512-5p, hsa-miR-4494, hsa-miR-5692a, hsa-let-7e-5p, hsa-miR-885-5p,
hsa-miR-548x-5p, hsa-miR-374a-5p, hsa-miR-6516-3p, hsa-miR-1910-3p, hsa-miR-548am-3p, hsa-miR-4698, hsa-miR-6765-3p, hsa-miR-572, hsa-miR-888-5p, hsa-miR-4307, hsa-miR-650, hsa-miR-32-5p, hsa-miR-361-5p, hsa-miR-512-3p, hsa-miR-155-5p, hsa-miR-3622b-3p, hsa-miR-4476, hsa-miR-6759-3p, hsa-miR-6795-5p, hsa-miR-106a-5p, hsa-miR-2115-3p, hsa-miR-1304-3p, hsa-miR-5696, hsa-miR-6868-5p, hsa-miR-181b-5p,
hsa-miR-6086, hsa-miR-658, hsa-miR-18a-3p, hsa-miR-4649-3p, hsa-miR-499b-5p, hsa-miR-302b-5p, hsa-miR-20b-5p, hsa-miR-3924, hsa-miR-4439, hsa-miR-24-3p, hsa-miR-579-3p, hsa-miR-222-3p, hsa-miR-18a-5p, hsa-miR-3611, hsa-miR-510-5p, hsa-miR-7155-3p, hsa-miR-130a-5p, hsa-miR-603, hsa-miR-4485-5p, hsa-miR-6792-5p, hsa-miR-6790-3p, hsa-miR-496, hsa-miR-7151-3p, hsa-miR-372-3p, hsa-miR-1-5p,
hsa-miR-4668-3p, hsa-miR-1307-3p, hsa-miR-3164, hsa-miR-6876-5p, hsa-miR-4747-3p, hsa-miR-4454, hsa-miR-7106-3p, hsa-miR-1281, hsa-miR-4635, hsa-miR-4294, hsa-miR-1262, hsa-miR-153-5p, hsa-miR-324-5p, hsa-miR-101-3p, hsa-miR-6736-5p, hsa-miR-3681-3p, hsa-miR-216a-3p, hsa-miR-548aq-3p, hsa-miR-4724-3p, hsa-miR-23a-3p, hsa-miR-6821-3p, hsa-miR-6070, hsa-miR-1295b-3p, hsa-miR-625-5p, hsa-miR-3144-3p,
hsa-miR-3664-3p, hsa-miR-5589-5p, hsa-miR-98-5p, hsa-miR-30d-5p, hsa-miR-378a-5p, hsa-miR-92b-3p, hsa-miR-186-5p, hsa-miR-5007-3p, hsa-miR-940, hsa-miR-342-3p, hsa-miR-301b-3p, hsa-miR-2467-3p, hsa-miR-3916, hsa-miR-4513, hsa-miR-373-5p, hsa-miR-6730-3p, hsa-miR-6820-3p, hsa-miR-30b-5p, hsa-miR-335-5p, hsa-miR-4701-3p, hsa-miR-148b-3p, hsa-miR-616-5p, hsa-miR-455-5p, hsa-miR-331-3p, hsa-miR-380-3p,
hsa-miR-202-5p, hsa-miR-371b-5p, hsa-miR-6817-5p, hsa-miR-134-5p, hsa-miR-6887-5p, hsa-miR-640, hsa-miR-362-3p, hsa-miR-1252-5p, hsa-miR-181c-5p, hsa-miR-25-5p, hsa-miR-100-5p, hsa-miR-96-5p, hsa-miR-5186, hsa-miR-3609, hsa-miR-6507-5p, hsa-miR-5197-3p, hsa-miR-181d-5p, hsa-miR-373-3p, hsa-miR-186-3p, hsa-miR-219b-3p, hsa-miR-548aj-5p, hsa-miR-4772-3p, hsa-miR-320a-3p, hsa-miR-548aj-3p, hsa-miR-2276-5p,
hsa-miR-221-5p, hsa-miR-5193, hsa-miR-6516-5p, hsa-miR-421, hsa-miR-142-5p, hsa-miR-520d-3p, hsa-miR-4769-3p, hsa-miR-6872-3p, hsa-miR-619-5p, hsa-miR-615-3p, hsa-miR-6738-3p, hsa-miR-4487, hsa-miR-5011-5p, hsa-miR-5089-5p, hsa-miR-3163, hsa-miR-452-3p, hsa-miR-625-3p, hsa-miR-302b-3p, hsa-miR-3664-5p, hsa-miR-6892-3p, hsa-miR-30a-5p, hsa-miR-550b-2-5p, hsa-miR-302f, hsa-miR-19a-3p, hsa-miR-129-2-3p,
hsa-miR-4284, hsa-miR-7109-5p, hsa-miR-152-3p, hsa-miR-3136-3p, hsa-miR-483-3p, hsa-miR-4755-5p, hsa-miR-302a-3p, hsa-miR-4257, hsa-miR-302d-5p, hsa-miR-128-3p, hsa-miR-298, hsa-miR-23b-3p, hsa-miR-23c, hsa-miR-4433a-3p, hsa-miR-548p, hsa-miR-337-3p, hsa-miR-6857-3p, hsa-miR-1468-3p, hsa-miR-208a-3p, hsa-miR-3118, hsa-miR-10a-5p, hsa-miR-466, hsa-miR-328-5p, hsa-miR-1278, hsa-miR-6829-3p,
hsa-miR-372-5p, hsa-miR-485-5p, hsa-miR-519d-3p, hsa-miR-130a-3p, hsa-miR-203a-3p, hsa-miR-3120-5p, hsa-miR-196b-3p, hsa-miR-4438, hsa-let-7c-5p, hsa-miR-3201, hsa-miR-4262, hsa-miR-302e, hsa-miR-148a-3p, hsa-miR-92a-3p, hsa-miR-629-5p, hsa-miR-6884-5p, hsa-miR-520b-3p, hsa-miR-4796-3p, hsa-miR-7107-5p, hsa-miR-34a-5p, hsa-miR-6771-5p, hsa-miR-1234-3p, hsa-miR-93-3p, hsa-miR-329-3p, hsa-miR-520a-3p,
hsa-miR-330-3p, hsa-miR-95-5p, hsa-miR-6499-3p, hsa-let-7b-5p, hsa-miR-4695-5p, hsa-miR-4672, hsa-miR-1301-3p, hsa-miR-570-3p, hsa-miR-8075, hsa-miR-377-5p, hsa-miR-3666, hsa-miR-26b-5p, hsa-miR-301a-3p, hsa-miR-19b-3p, hsa-miR-6885-3p, hsa-miR-302c-3p, hsa-miR-590-3p, hsa-miR-432-5p, hsa-miR-4478, hsa-miR-4765, hsa-miR-6511a-5p

microRNA set: histone mRNA catabolic process (GO:0071044)
